# RAD18

Organism: Homo sapiens
Source: Harmonizome dataset Pathway Commons Protein-Protein Interactions
Set type: interacting protein
Association: protein-protein associations from low-throughput or high-throughput protein-protein interaction data
Measurement: association by data aggregation

RAD18 E3 ubiquitin protein ligase. The protein encoded by this gene is highly similar to S. cerevisiae DNA damage repair protein Rad18. Yeast Rad18 functions through its interaction with Rad6, which is an ubiquitin-conjugating enzyme required for post-replication repair of damaged DNA. Similar to its yeast counterpart, this protein is able to interact with the human homolog of yeast Rad6 protein through a conserved ring-finger motif. Mutation of this motif results in defective replication of UV-damaged DNA and hypersensitivity to multiple mutagens. [provided by RefSeq, Jul 2008] (NCBI Entrez Gene Database, 56852)

Genes (752):
PARVA, MAP7, EXOC4, HBS1L, UBE2C, RPS6KA4, PUM1, EIF3B, MLH1, DDX21, RPL31, SREK1, RFC2, CPSF1, STAT3, RACGAP1, CLASP1, CPSF2, SNRPB2, HDLBP, CHEK1, GMPS, AFG2A, DSP, NIBAN2,
EIF3L, SRP54, RBM15, GATAD2A, ADNP, RBBP5, UBC, FUBP1, PCF11, SRSF7, RBBP4, RNF32-DT, PTBP3, EIF4G2, RPL4, CCT2, SNX12, ORC2, DIDO1, DCTN2, ARCN1, EHD1, EIF4A1, NELFB, SPRTN,
GTF2I, KDM1A, OXSR1, TUFT1, KBTBD7, HSPA8, EDC4, UBE3C, SSUH2, ELAVL1, CPSF4, TRIM21, OLA1, SNX2, DHX15, CARD10, TUBGCP2, STUB1, NRG1, PARD6B, DDX39B, RPL3, EIF5B, HNRNPAB, MPP2,
PRPF19, EEF1A1, PRPF6, CHD4, SEPTIN7, ILF3, ELF2, SF3B1, CDK2, INTS13, NR2F6, VASP, PRKCZ, PSMD11, POLR2A, ACTR1A, DNAJA1, TOX4, SF3A3, NSMCE2, CCT7, RALY, TAOK1, RAD50, SUPT16H,
SQSTM1, PBRM1, ACTL6A, PELO, HDAC2, CHERP, YY1, CLP1, RPLP0, MYH9, TANC2, DDX42, UCHL5, DDB1, SMC5, RNF17, RPS25, RAD51, HELLS, EXOC5, SRSF5, DNM1L, GSDME, KMT2D, MLKL,
NUP37, SCYL2, KIF27, ARAP1, KANSL1, USP5, RPL24, GATAD2B, TRIM8, ARHGEF2, ANXA11, TAF9, UBE2M, SF3B2, MAP2K7, SART1, GNA14, NFKB2, U2AF1, MSH2, NPM1, LDLRAP1, REV1, EPB41L3, ANAPC7,
MED12L, PLK1, H2AC1, EIF3G, CCT4, RPS6KB2, EIF2S1, FASN, PSMC2, NSMCE4A, BCL7C, SMCHD1, TRIP13, SRSF6, EIF3E, PSMD3, ANXA7, RBM4, RTCB, CSTF3, HNRNPH1, EHD4, CCNT1, BRCA1, POLD1,
DNM2, SEC23B, THRAP3, DDX1, DOCK1, BZW2, PPFIA1, DTL, PTBP1, PFKP, HNRNPR, THAP1, TUBA4A, BRIX1, TIAL1, NUP107, PIK3R4, MYO15B, SMC1A, DYNC1H1, GEMIN4, PCBP2, XPO6, GTPBP1, SMARCD1,
USP10, PSMC6, CCNB1, DDX17, SMN2, DIAPH1, EIF2B4, TLN2, GOLGB1, CHD3, RNF2, HNRNPA2B1, PWP1, STAG1, LUC7L2, RNF130, AFG2B, CWC15, LLGL2, NELFCD, YBX3, PUF60, PRKAG1, PRPF40A, SPTAN1,
TRIP12, DNAJA2, POLE, GTF3C5, SNAPC4, HSP90AB1, PHGDH, MED12, POLR1C, TNPO1, ATR, USP24, LRWD1, MTREX, GNB3, MAD1L1, RUVBL1, COPB1, NSF, SRRM2, MDN1, SMC4, TWF1, NF1, SEC31B,
SIN3A, TMOD3, EHMT1, CDC7, DZIP3, EEFSEC, RFX1, DDX3X, AKAP8, MVP, CDC27, HSPA5, IPO9, CDC20, GAPDH, DHX9, LMO7, PFKM, PSMC3, APBB1IP, GCN1, SNRPD3, ATRX, NAT10, ANAPC2,
EWSR1, MAP2K4, ARID1A, GTF3C1, NSMCE1, PPP2R1A, RPL12, CNOT3, KNL1, RAE1, EIF4A2, BCLAF1, SCAF8, ERCC1, BABAM1, UNC45A, UBA5, NFIC, PRPF3, HNRNPA1, YTHDC2, LENG9, DDX19B, HNRNPF, CCT5,
POGZ, SCRIB, CDC16, CSK, RBBP7, WDR18, CHD7, CDK12, SENP3, RING1, BRD2, SNRNP200, ZC3HC1, TUBB4B, TARDBP, RBM14, DDX6, MYBBP1A, SHC1, CTNNA1, INTS8, DTYMK, TPX2, CPD, FERMT1,
MORF4L1, EFTUD2, GTF3C3, DYNC1LI1, RPS3, COPS5, VPS36, NUP93, RPL22, PLEC, INTS3, CDC23, SNUPN, SMARCB1, PSMD12, BAZ1A, THOC1, ETV6, MTA3, WAPL, ECT2, GNAS, SMC3, PRCC, WIZ,
UBE2E1, SF3A1, SMARCA2, LLGL1, DPF2, ORC3, EXOC2, UBE2S, IQGAP1, PABPC1, MAPK8, UBE2Q1, COPG2, UPF2, SMARCC2, HIC2, BUB3, SUMO1, PURA, DMAP1, SMARCE1, THOC2, COPG1, FEN1, SRSF11,
UBE2N, STAB1, CPNE3, DBF4, CNOT12, BUB1, PRP4K, TTK, SMARCA5, RFC4, SF3B4, PAK1, RBM10, POLR3E, CDC5L, TMPO, PSMD13, CCT3, FUS, NSMCE3, WRNIP1, SFI1, CSE1L, NONO, UBE2I,
VPS33A, ARHGEF1, PLRG1, ZBTB7C, LMNA, MELK, ROCK2, GTF3C2, CTNND1, CLINT1, RANBP2, MACF1, HNRNPU, HNRNPA0, SFPQ, EIF4A3, WDR5, EPPK1, DYNC1LI2, PAK4, UBE2B, NBN, TUBA3E, TIMM13, GTF3C4,
EIF3I, HSPA12A, CDK9, SEH1L, EIF2S3, ARF4, CDC73, SUGT1, PDCD6IP, TLN1, SRSF2, SF3A2, IPO5, TAF5L, PELP1, TAF12, PSMC4, EBNA1BP2, SMC2, FANCD2, PABPN1, DDX19A, CAND1, TRAP1, RPL7A,
CPSF3, SPEN, SHOC2, NR2C2, ANLN, HUWE1, VIM, G3BP2, BAG5, SEC23A, RPL19, SRP68, TP53BP1, ANAPC1, ZMYM2, NCOR2, HDAC1, SYMPK, HNRNPK, USP39, SUPV3L1, CDK1, PDLIM7, RPL13, LRRC47,
MATR3, AURKA, RIOK1, PICALM, SETX, CNOT1, CAPG, PUM2, SEC24C, TRIM23, POLN, UBE2V2, HIP1R, BRD7, IK, EXOC3, SND1, USP48, PRPF8, NDC80, CHD1L, U2SURP, SNW1, TUBG1, XRN2,
SRP72, RPS18, HLTF, RPS14, PSTPIP2, KPNA2, RPL10A, TPR, HSP90AA1, KPNB1, DDX23, HSPB1, TUBGCP4, TRUB1, NUCLEOLIN, KIF21A, BRD8, STK24, HNRNPM, FANCI, SMARCAD1, CAPZA1, RPS13, KTI12, RIF1,
DNAJB1, SHROOM3, RBM39, TRMT1L, SMC6, INTS6, ZNF326, VRK1, HSPA6, PRKDC, PCBP1, HSPD1, PRKCI, PSMD2, MRE11, NOLC1, NCOR1, HSP90B1, CPSF7, U2AF2, ACIN1, GEMIN6, ACTR2, SIVA1, TUBB3,
PTBP2, PARVB, MAGED2, AP3B1, INTS1, MAP2K3, COPA, DOCK5, PKP3, MTA2, NUF2, FHOD1, CDKN2AIP, FYTTD1, PCNT, EXOC7, MAP2K2, YWHAE, DHX8, NR2F2, COPS6, GULP1, SYNCRIP, HTATSF1, TUBGCP3,
AQR, SRP19, NCAPG, CKAP5, ATM, ILK, GPS2, LIMS1, ARF5, EIF2D, EPS8L2, SLF1, TUBB, YLPM1, CTTN, RUVBL2, RCOR1, SUMO2, PAXIP1, KHDRBS1, BCAS2, RFC3, UPF1, KIF11, PSMD1,
MED16, DDX39A, KIF2C, ABCF1, ABCF3, TBL1XR1, TUFM, TAF15, LRRC1, EXOSC10, NCAPH, API5, MBD3, BID, SEPTIN9, RFC5, IPO7, NUP153, RPL36, GTPBP4, RANGAP1, RPL23A, PARD6G, HNRNPC, XPO5,
LAS1L, TSG101, UBN1, ELP1, TUBA1C, DDX47, DCTN1, VPS51, GSPT1, PSMC1, ARGLU1, TNFAIP2, AURKB, DDX5, EXOC1, SRSF3, SRSF4, SMARCC1, KPNA1, ACTB, SNRPD1, POLR2E, DRG1, EXOSC6, POLK,
SF3B3, CUL1, HIRA, VPS33B, SPTBN1, PKN2, AHNAK, USO1, NACC1, MARK2, KIF4A, NUDC, NUP155, SNRNP40, RAD21, ITPK1, RFX5, METTL13, SNRNP70, RBM17, INTS12, BRD4, ERAL1, DDX46, CCT8,
PARP1, ILF2, NUDT21, DDX41, EIF2S2, COPB2, PCNA, ARFIP1, TUBB1, ENAH, TRRAP, HNRNPA3, DEPDC7, ARFGEF2, PPP2R1B, USP2, PCGF6, MAGEE2, MORF4L2, BZW1, SNRPA, FAF1, SNRPA1, FIP1L1, DOCK8,
RPL8, NIPBL, BUB1B, ERCC6L, CCT6A, MSH6, STAG2, LRRC40, BLM, PSMC5, WDR33, SRSF1, CHD8, RBM45, UMPS, POLH, UBE2A, PPP1CA, POLR3D, SRRM1, TCP1, CNOT10, DIAPH3, SNRPE, XRCC6,
ETF1, AP1B1, PARP4, CDK3, HNRNPD, HAUS7, YEATS4, RBMX, RPS19, RAVER1, PPM1D, MED4, ZNF638, BTAF1, NCAPD2, NSUN5, DOCK2, UBL4A, EIF3H, RXRB, SHPRH, PNN, DNAJC13, TRIM28, RBM7,
KIFBP, COPS3

Link: http://www.ncbi.nlm.nih.gov/gene/56852
